Gene list: CD1c-positive Myeloid Dendritic cell - Blood
Species: Homo sapiens
Database: Enrichr library HuBMAP ASCTplusB augmented 2022
Set type: marker genes of a cell type
Resource: https://hubmapconsortium.github.io/ccf-asct-reporter/

Genes (110):
- SIRPB2 (signal regulatory protein beta 2)
- LRRK2 (leucine rich repeat kinase 2)
- CCR1 (C-C motif chemokine receptor 1)
- NPL (N-acetylneuraminate pyruvate lyase)
- LILRA2 (leukocyte immunoglobulin like receptor A2)
- PTAFR (platelet activating factor receptor)
- HLA-DMB (major histocompatibility complex, class II, DM beta)
- MS4A6A (membrane spanning 4-domains A6A)
- TGFBI (transforming growth factor beta induced)
- NLRC4 (NLR family CARD domain containing 4)
- CLEC4E (C-type lectin domain family 4 member E)
- FCGR3A (Fc gamma receptor IIIa)
- CD1C (CD1c molecule)
- RBM47 (RNA binding motif protein 47)
- RTN1 (reticulon 1)
- MPEG1 (macrophage expressed 1)
- MNDA (myeloid cell nuclear differentiation antigen)
- LILRA1 (leukocyte immunoglobulin like receptor A1)
- SCIMP (SLP adaptor and CSK interacting membrane protein)
- HLA-DRA (major histocompatibility complex, class II, DR alpha)
- F13A1 (coagulation factor XIII A chain)
- RNASE6 (ribonuclease A family member 6)
- CD300E (CD300e molecule)
- CST3 (cystatin C)
- HLA-DPB1 (major histocompatibility complex, class II, DP beta 1)
- CFP (complement factor properdin)
- SYK (spleen associated tyrosine kinase)
- STAB1 (stabilin 1)
- GAS7 (growth arrest specific 7)
- PILRA (paired immunoglobin like type 2 receptor alpha)
- FCER1A (Fc epsilon receptor Ia)
- LST1 (leukocyte specific transcript 1)
- LILRA4 (leukocyte immunoglobulin like receptor A4)
- ALOX5 (arachidonate 5-lipoxygenase)
- CSF3R (colony stimulating factor 3 receptor)
- ADAP2 (ArfGAP with dual PH domains 2)
- FGR (FGR proto-oncogene, Src family tyrosine kinase)
- ADGRE2 (adhesion G protein-coupled receptor E2)
- SLC7A7 (solute carrier family 7 member 7)
- LILRB2 (leukocyte immunoglobulin like receptor B2)
- FGL2 (fibrinogen like 2)
- AQP9 (aquaporin 9)
- CLEC4A (C-type lectin domain family 4 member A)
- FCGR2A (Fc gamma receptor IIa)
- HVCN1 (hydrogen voltage gated channel 1)
- CHST15 (carbohydrate sulfotransferase 15)
- CLEC12A (C-type lectin domain family 12 member A)
- NCF1 (neutrophil cytosolic factor 1)
- FGD2 (FYVE, RhoGEF and PH domain containing 2)
- CD300LF (CD300 molecule like family member f)
- CD163 (CD163 molecule)
- TNFSF13 (TNF superfamily member 13)
- BST1 (bone marrow stromal cell antigen 1)
- TYROBP (transmembrane immune signaling adaptor TYROBP)
- CD14 (CD14 molecule)
- TLR2 (toll like receptor 2)
- LYZ (lysozyme)
- SLC11A1 (solute carrier family 11 member 1)
- NAPSB (napsin B aspartic peptidase (pseudogene))
- LILRB3 (leukocyte immunoglobulin like receptor B3)
- LY86 (lymphocyte antigen 86)
- VCAN (versican)
- LILRB1 (leukocyte immunoglobulin like receptor B1)
- SIGLEC7 (sialic acid binding Ig like lectin 7)
- CD300C (CD300c molecule)
- BTK (Bruton tyrosine kinase)
- HSPA6 (heat shock protein family A (Hsp70) member 6)
- FCGR2B (Fc gamma receptor IIb)
- CDA (cytidine deaminase)
- HLA-DQA2 (major histocompatibility complex, class II, DQ alpha 2)
- LRRC25 (leucine rich repeat containing 25)
- CLEC7A (C-type lectin domain containing 7A)
- HSPA7 (heat shock protein family A (Hsp70) member 7 (pseudogene))
- C5AR1 (complement C5a receptor 1)
- ARHGEF10L (Rho guanine nucleotide exchange factor 10 like)
- SPI1 (Spi-1 proto-oncogene)
- CSF1R (colony stimulating factor 1 receptor)
- CLEC10A (C-type lectin domain containing 10A)
- IFI30 (IFI30 lysosomal thiol reductase)
- KCNE3 (potassium voltage-gated channel subfamily E regulatory subunit 3)
- CD36 (CD36 molecule (CD36 blood group))
- PLBD1 (phospholipase B domain containing 1)
- FOLR2 (folate receptor beta)
- CD300LB (CD300 molecule like family member b)
- MS4A14 (membrane spanning 4-domains A14)
- CPVL (carboxypeptidase vitellogenic like)
- NCF2 (neutrophil cytosolic factor 2)
- S100A9 (S100 calcium binding protein A9)
- IGSF6 (immunoglobulin superfamily member 6)
- CD1D (CD1d molecule)
- FCN1 (ficolin 1)
- C19orf38 (chromosome 19 open reading frame 38)
- LILRA5 (leukocyte immunoglobulin like receptor A5)
- SIGLEC9 (sialic acid binding Ig like lectin 9)
- CYBB (cytochrome b-245 beta chain)
- SERPINA1 (serpin family A member 1)
- HCK (HCK proto-oncogene, Src family tyrosine kinase)
- NFAM1 (NFAT activating protein with ITAM motif 1)
- TLR8 (toll like receptor 8)
- SIGLEC5 (sialic acid binding Ig like lectin 5)
- CD33 (CD33 molecule)
- LILRA6 (leukocyte immunoglobulin like receptor A6)
- MYCL (MYCL proto-oncogene, bHLH transcription factor)
- FPR2 (formyl peptide receptor 2)
- MS4A7 (membrane spanning 4-domains A7)
- TLR4 (toll like receptor 4)
- HK3 (hexokinase 3)
- S100A8 (S100 calcium binding protein A8)
- TBXAS1 (thromboxane A synthase 1)
- OSCAR (osteoclast associated Ig-like receptor)
